# Tcf7l1 (transcription factor 7 like 1 (T cell specific, HMG box))

Organism: Mus musculus
Source: TransmiR v3, ChIP-seq

Level 1: binding at a predicted promoter (240):
mmu-let-7a-2, mmu-let-7c-1, mmu-mir-100, mmu-mir-101c, mmu-mir-103-2, mmu-mir-106a, mmu-mir-106b, mmu-mir-10a, mmu-mir-1191b, mmu-mir-1195, mmu-mir-12180, mmu-mir-12181, mmu-mir-12182, mmu-mir-12183, mmu-mir-12185, mmu-mir-12187, mmu-mir-12191, mmu-mir-12193, mmu-mir-12196, mmu-mir-12197, mmu-mir-12201, mmu-mir-12202, mmu-mir-12206, mmu-mir-124-2, mmu-mir-124-3,
mmu-mir-125b-1, mmu-mir-1271, mmu-mir-128-1, mmu-mir-130a, mmu-mir-132, mmu-mir-133a-1, mmu-mir-133b, mmu-mir-135a-1, mmu-mir-135b, mmu-mir-137, mmu-mir-138-2, mmu-mir-139, mmu-mir-141, mmu-mir-142b, mmu-mir-143, mmu-mir-144, mmu-mir-145a, mmu-mir-146b, mmu-mir-1668, mmu-mir-17, mmu-mir-181c, mmu-mir-181d, mmu-mir-182, mmu-mir-183, mmu-mir-187,
mmu-mir-1892, mmu-mir-1893, mmu-mir-1897, mmu-mir-1898, mmu-mir-18a, mmu-mir-18b, mmu-mir-1904, mmu-mir-1906-1, mmu-mir-1932, mmu-mir-193a, mmu-mir-1941, mmu-mir-1942, mmu-mir-1943, mmu-mir-1945, mmu-mir-1946a, mmu-mir-1946b, mmu-mir-1948, mmu-mir-1956, mmu-mir-1962, mmu-mir-1963, mmu-mir-196a-1, mmu-mir-1970b, mmu-mir-1970c, mmu-mir-1983, mmu-mir-199a-2,
mmu-mir-19a, mmu-mir-19b-1, mmu-mir-19b-2, mmu-mir-1a-2, mmu-mir-200c, mmu-mir-203b, mmu-mir-204, mmu-mir-206, mmu-mir-20a, mmu-mir-20b, mmu-mir-212, mmu-mir-214, mmu-mir-219a-1, mmu-mir-219c, mmu-mir-22, mmu-mir-25, mmu-mir-296, mmu-mir-298, mmu-mir-3057, mmu-mir-3058, mmu-mir-3063, mmu-mir-3067, mmu-mir-3074-2, mmu-mir-3079, mmu-mir-3088,
mmu-mir-3089, mmu-mir-3095, mmu-mir-3099, mmu-mir-3100, mmu-mir-326, mmu-mir-331, mmu-mir-339, mmu-mir-340, mmu-mir-3471-1, mmu-mir-350, mmu-mir-363, mmu-mir-3965, mmu-mir-3968, mmu-mir-451a, mmu-mir-455, mmu-mir-497b, mmu-mir-499, mmu-mir-5100, mmu-mir-5103, mmu-mir-5104b, mmu-mir-5119, mmu-mir-5124a, mmu-mir-5126, mmu-mir-5127, mmu-mir-5129,
mmu-mir-5135, mmu-mir-5136, mmu-mir-5615-1, mmu-mir-5615-2, mmu-mir-5620, mmu-mir-5621, mmu-mir-582, mmu-mir-592, mmu-mir-615, mmu-mir-6236, mmu-mir-6347, mmu-mir-6356, mmu-mir-6358, mmu-mir-6367, mmu-mir-6372, mmu-mir-6376, mmu-mir-6380, mmu-mir-6383, mmu-mir-6390, mmu-mir-6392, mmu-mir-6405, mmu-mir-6406, mmu-mir-6409, mmu-mir-6413, mmu-mir-6420,
mmu-mir-6537, mmu-mir-6546, mmu-mir-684-2, mmu-mir-688, mmu-mir-6896, mmu-mir-6899, mmu-mir-690, mmu-mir-691, mmu-mir-6912, mmu-mir-6914, mmu-mir-6915, mmu-mir-6917, mmu-mir-692-2, mmu-mir-6923, mmu-mir-6924, mmu-mir-6927, mmu-mir-6937, mmu-mir-6938, mmu-mir-6954, mmu-mir-6961, mmu-mir-6982, mmu-mir-6987, mmu-mir-6995, mmu-mir-7001, mmu-mir-7003,
mmu-mir-7004, mmu-mir-701, mmu-mir-7012, mmu-mir-702, mmu-mir-7020, mmu-mir-7031, mmu-mir-7036a, mmu-mir-7037, mmu-mir-7039, mmu-mir-7040, mmu-mir-7044, mmu-mir-7047, mmu-mir-705, mmu-mir-7053, mmu-mir-7055, mmu-mir-706, mmu-mir-7061, mmu-mir-7067, mmu-mir-7080, mmu-mir-7082, mmu-mir-7086, mmu-mir-7088, mmu-mir-709, mmu-mir-7093, mmu-mir-7094-1,
mmu-mir-7094-2, mmu-mir-7119, mmu-mir-7211, mmu-mir-7215, mmu-mir-7216, mmu-mir-7220, mmu-mir-7226, mmu-mir-7229, mmu-mir-7231, mmu-mir-760, mmu-mir-761, mmu-mir-762, mmu-mir-7656, mmu-mir-7662, mmu-mir-7665, mmu-mir-7671, mmu-mir-7673, mmu-mir-7681, mmu-mir-7685, mmu-mir-7688, mmu-mir-7689, mmu-mir-770, mmu-mir-7b, mmu-mir-8091, mmu-mir-8100,
mmu-mir-8105, mmu-mir-8109, mmu-mir-8113, mmu-mir-8116, mmu-mir-8120, mmu-mir-874, mmu-mir-9-3, mmu-mir-92a-1, mmu-mir-92a-2, mmu-mir-92b, mmu-mir-93, mmu-mir-96, mmu-mir-9768, mmu-mir-99a, mmu-mir-9b-2

Level 2: binding at a promoter supported by high-throughput data (302):
mmu-mir-7089, mmu-mir-7a-2, mmu-mir-6942, mmu-mir-28a, mmu-mir-3064, mmu-mir-6958, mmu-mir-146a, mmu-mir-7016, mmu-mir-7118, mmu-mir-7009, mmu-mir-1b, mmu-mir-7036b, mmu-mir-6964, mmu-mir-6932, mmu-mir-5131, mmu-mir-7027, mmu-mir-3076, mmu-mir-3960, mmu-mir-147, mmu-mir-704, mmu-mir-129-1, mmu-mir-6916, mmu-mir-7023, mmu-mir-7005, mmu-mir-7648,
mmu-mir-290a, mmu-mir-150, mmu-mir-7647, mmu-mir-149, mmu-mir-3097, mmu-mir-6922, mmu-mir-7048, mmu-mir-207, mmu-mir-30d, mmu-mir-5618, mmu-mir-6979, mmu-mir-7227, mmu-mir-546, mmu-mir-295, mmu-mir-7078, mmu-mir-1960, mmu-mir-7074, mmu-mir-302c, mmu-mir-6898, mmu-mir-7019, mmu-mir-26a-2, mmu-mir-6986, mmu-mir-7015, mmu-mir-301a, mmu-mir-6903,
mmu-mir-697, mmu-mir-8092, mmu-mir-1950, mmu-mir-5619, mmu-mir-6934, mmu-mir-8093, mmu-mir-30e, mmu-mir-3061, mmu-mir-653, mmu-mir-6974, mmu-mir-3569, mmu-mir-6940, mmu-mir-7116, mmu-mir-5133, mmu-mir-27b, mmu-mir-2861, mmu-mir-6957, mmu-mir-3084-1, mmu-mir-293, mmu-mir-3069, mmu-mir-3082, mmu-mir-302a, mmu-mir-3084-2, mmu-mir-1931, mmu-mir-8112,
mmu-mir-7669, mmu-mir-6967-1, mmu-mir-6973a, mmu-mir-1192, mmu-mir-140, mmu-mir-652, mmu-mir-7000, mmu-mir-7687, mmu-mir-6928, mmu-mir-7238, mmu-mir-3473e, mmu-mir-5123, mmu-mir-320, mmu-mir-8094, mmu-mir-1964, mmu-mir-6403, mmu-mir-302b, mmu-mir-6945, mmu-mir-7058, mmu-mir-7115, mmu-mir-126a, mmu-mir-99b, mmu-mir-203, mmu-mir-6989, mmu-mir-1191a,
mmu-mir-7651, mmu-mir-5107, mmu-mir-6935, mmu-mir-3572, mmu-mir-3094, mmu-mir-7087, mmu-mir-7675, mmu-mir-7677, mmu-mir-1967, mmu-mir-125a, mmu-mir-7655, mmu-mir-7658, mmu-mir-6374, mmu-mir-6920, mmu-mir-3108, mmu-mir-7654, mmu-mir-1249, mmu-mir-7069, mmu-mir-9769, mmu-mir-7068, mmu-mir-7237, mmu-mir-7065, mmu-mir-3101, mmu-mir-1927, mmu-mir-1907,
mmu-mir-378a, mmu-mir-3473f, mmu-mir-181b-1, mmu-mir-7042, mmu-mir-8107, mmu-mir-5624, mmu-mir-1936, mmu-mir-7002, mmu-mir-3075, mmu-mir-142a, mmu-mir-489, mmu-mir-5098, mmu-mir-6990, mmu-mir-7235, mmu-mir-1933, mmu-mir-7663, mmu-mir-8108, mmu-mir-1955, mmu-mir-3077, mmu-mir-3091, mmu-mir-5617, mmu-mir-24-1, mmu-mir-128-2, mmu-let-7e, mmu-mir-8114,
mmu-mir-8118, mmu-mir-7683, mmu-mir-5101, mmu-mir-5114, mmu-mir-16-1, mmu-mir-6994, mmu-mir-6966, mmu-mir-8098, mmu-mir-1902, mmu-mir-488, mmu-mir-6968, mmu-mir-291b, mmu-mir-6967-2, mmu-mir-6971, mmu-mir-6998, mmu-mir-21a, mmu-mir-30c-1, mmu-mir-700, mmu-mir-181a-1, mmu-mir-719, mmu-mir-6944, mmu-mir-7075, mmu-mir-7667, mmu-mir-6975, mmu-mir-491,
mmu-let-7i, mmu-mir-6402, mmu-mir-5130, mmu-mir-6391, mmu-mir-219b, mmu-mir-367, mmu-mir-291a, mmu-mir-7661, mmu-mir-1843a, mmu-mir-5125, mmu-mir-28c, mmu-mir-7676-2, mmu-mir-292a, mmu-mir-8104, mmu-mir-6371, mmu-mir-6907, mmu-mir-1929, mmu-mir-671, mmu-mir-191, mmu-mir-1190, mmu-mir-8119, mmu-mir-6963, mmu-mir-664, mmu-mir-6913, mmu-mir-7026,
mmu-mir-103-1, mmu-mir-6931, mmu-mir-6997, mmu-mir-151, mmu-mir-7052, mmu-mir-6359, mmu-mir-7659, mmu-mir-155, mmu-mir-7081, mmu-mir-6962, mmu-mir-3112, mmu-mir-687, mmu-mir-6984, mmu-mir-1930, mmu-mir-6418, mmu-mir-3967, mmu-mir-6933, mmu-mir-7064, mmu-mir-7578, mmu-mir-8106, mmu-mir-6516, mmu-mir-15a, mmu-mir-6539, mmu-mir-6999, mmu-mir-5106,
mmu-mir-3062, mmu-mir-6926, mmu-mir-6946, mmu-mir-33, mmu-mir-692-1, mmu-mir-423, mmu-mir-7070, mmu-let-7g, mmu-mir-7657, mmu-mir-6911, mmu-mir-1958, mmu-mir-3087, mmu-mir-6905, mmu-mir-302d, mmu-mir-5122, mmu-mir-7090, mmu-mir-3066, mmu-mir-6936, mmu-mir-1947, mmu-mir-153, mmu-mir-6951, mmu-mir-6387, mmu-mir-6952, mmu-mir-210, mmu-mir-877,
mmu-mir-7672, mmu-mir-7682, mmu-mir-1966, mmu-mir-1896, mmu-mir-7077, mmu-mir-7219, mmu-mir-7006, mmu-mir-7032, mmu-mir-8095, mmu-mir-10b, mmu-mir-425, mmu-mir-1843b, mmu-mir-185, mmu-mir-7084, mmu-mir-211, mmu-mir-101a, mmu-mir-186, mmu-mir-7041, mmu-mir-7029, mmu-mir-6955, mmu-mir-678, mmu-mir-6921, mmu-let-7b, mmu-mir-7021, mmu-mir-6897,
mmu-mir-6919, mmu-mir-6541, mmu-mir-7013, mmu-mir-7054, mmu-mir-7022, mmu-mir-3473g, mmu-mir-6930, mmu-mir-148a, mmu-mir-693, mmu-let-7c-2, mmu-mir-6900, mmu-mir-223, mmu-mir-6906, mmu-mir-26b, mmu-mir-7117, mmu-mir-1839, mmu-mir-345, mmu-mir-343, mmu-mir-5128, mmu-mir-1894, mmu-mir-6904, mmu-mir-23b, mmu-mir-6769b, mmu-mir-294, mmu-mir-6970,
mmu-mir-31, mmu-mir-6977
